LDC1P (leucine decarboxylase 1, pseudogene)
Homo sapiens, LncTarD

Positively regulated targets (2):
- WNT1 (Wnt family member 1): Gastric cancer, cell proliferation(+);cell migration(+);cell invasion(+);WNT/beta-catenin signaling pathway(+); PMID 31460694
- CTNNB1 (catenin beta 1): Gastric cancer, cell proliferation(+);cell migration(+);cell invasion(+);WNT/beta-catenin signaling pathway(+); PMID 31460694
